personality disorder
Xenopus tropicalis, Alliance of Genome Resources disease annotations

A disease of mental health that involve long-term patterns of thoughts and behaviors that cause serious problems with relationships and work.

Identifier: DOID:1510
Synonyms: As If Personality; character disorder; Impulse Ridden Personality; Inadequate Personality; personality disorders
Parent terms: is a disease of mental health
Child terms with annotated genes: antisocial personality disorder (3)
Evidence codes: IEA electronic annotation

Associated genes (3):
- chrnb3 (cholinergic receptor, nicotinic beta 3): implicated via orthology, IEA based on CHRNB3 (Hsa)
- drd4 (dopamine receptor D4): implicated via orthology, IEA based on DRD4 (Hsa)
- oxtr (oxytocin receptor): implicated via orthology, IEA based on OXTR (Hsa)

Further genes annotated to more specific terms (2):
cacng8, htr1b
